Factor: ZBTB37 (zinc finger and BTB domain containing 37)
Species: Homo sapiens
Database: ChIP-Atlas target genes
Method: ChIP-seq peaks within 1 kb of the transcription start site, averaged over public experiments; at most 1,000 genes are listed

Genes ranked by mean peak score (1000):
NPAS4, ESCO2, XKR7, ENOSF1, IQSEC3, C18orf63, RNF24, EEIG1, FAM107B, ZNF548, MTRNR2L2, BPIFB2, TMEM208, FBXL9P, CELSR3, INSM2, RAB37, L1CAM, C4BPB, HTR5A, SEPTIN9, GLRA1, MTRNR2L8, AHCY, CYP3A43,
F5, JAML, SLC22A3, EPHA10, GLRX, TRAPPC6B, OSGEP, APEX1, NIPSNAP1, HPN, LRP2BP, ANKRD37, CPLX2, RANBP3, TGFB3, FUT5, NAA60, CDIP1, H4C12, MIA2, H4C3, ABCC6, LEAP2, PGC, ZNF547,
TRAPPC2B, TBL1X, ZCCHC3, TPM3, DCT, NGEF, NAALADL1, PTCHD4, HEMK2, NFE2L2, RMND5A, FITM1, LEMD3, HPCA, RNF213, PCNA, LMBRD1, CALD1, IRF9, SERINC3, VRK2, LOC389831, PIKFYVE, H4C2, LGR4,
ARMC5, SRCAP, LOC730183, HEXIM2, REXO5, ERI2, DHRS4, N4BP2, KDM3A, NLRC4, SLC35A3, MAPK14, FLOT1, SLC25A21, UBE2G1, CDC27, CA5A, DNAH14, SLC45A4, MRPS23, CAAP1, MGAT5, SLC39A3, RBMS1, HEXB,
DTD2, CNTNAP1, TREH, OGG1, PEX39, RFC1, STX16, GADD45A, IMPA2, BCLAF1, ZBED3, THTPA, TMBIM1, HECTD1, TINF2, MRPL19, H4C11, GNPNAT1, CHI3L2, ZC3H12D, GSR, RRBP1, NEK2, MFF, SST,
SNF8, GTF3C3, ASGR2, CASP8, PTP4A1, H4C15, H4C14, ANGPTL8, MMACHC, CCDC163, NAT8, ARL17B, ARL17A, ALDH3A2, GINS1, UGT2A3, POLR2J3, PMS2, AIMP2, CDC14B, PLPPR1, SOD2, PEX3, MARCHF7, ADAT2,
PLEKHM3, FRA10AC1, SLC35D1, RFFL, SETDB2, NR0B2, H4C5, CAB39L, NOB1, LCAT, GPATCH4, ANKS4B, SLC7A6OS, PRMT7, COX16, IGFALS, SLC25A45, SEC62, POLR1H, MRPL38, PCK1, ARHGAP12, NRL, TACO1, NPC1L1,
WDR36, RSPH3, CDCA7, RBBP9, DYNLT4, RNASEH1, PYGB, BTBD19, SCFD1, CNOT10, ANK1, PTPRN, MTF2, MED23, DDX18, EVI5, ZC3HAV1, LGALS3BP, MNAT1, NOL11, MTIF2, BTRC, TATDN3, PHLDA1, NSL1,
HEATR5A, GPT, AFTPH, TM9SF1, NUF2, HNF4A, PTPRA, NEURL2, CYB5R4, CTSA, ACY1, SPOP, RBM28, CSTF1, AURKA, RIMBP3C, RIMBP3B, ETFDH, C4orf46, KATNA1, CLSPN, CHGB, SEC23A, ATXN7L3B, KLHL9,
DYNC1I2, AIP, RABGGTA, CEP295, MAPK8IP2, EIF2S2, ZNF615, SPAG4, RTN4, LDHA, MBIP, ZNF169, PIK3R3, CDKN1B, SLC25A40, HPD, DBF4, AP3S2, DHX40, PAQR4, LCLAT1, ETFBKMT, RPL31, C3orf86P, FBXL17,
ATP5MF-PTCD1, ATP5MF, TEX14, RAD51C, IPO4, FANCL, BCL2L2-PABPN1, BCL2L2, BARHL1, DEMA1, NBPF1, HNRNPH1, GSPT1, BLOC1S5, BAIAP2L2, RNPEP, PPP1R3C, TMEM242, MOB4, GSTA4, SF3A3, SERPINI1, PDCD10, IST1, NDUFAF5,
GOLT1A, ESF1, MMP24, CPPED1, TRIM37, MXD1, LIMS1, CPSF4L, RNF6, CYP8B1, ZNF451, RAP1GAP, GOSR2, HMGN4, CRLS1, CLTC, EPHX2, ARHGAP18, G2E3, TOMM34, C14orf119, ACIN1, SNRPD1, KANSL3, PRCP,
ANXA2R, RIOK2, NDUFS7, H4C8, CMTR2, SYN3, SF3A2, PLEKHJ1, PGAM1, GGCX, DCAF11, COX18, SRP54, GMPS, ZNF571, ZNF540, USP42, SNAP25, PDGFB, EPM2A, DYNLRB1, CENPA, MAP3K2, CAPRIN2, BRMS1L,
TRIM26, PHF3, AJUBA, THRB, PHKG2, GEMIN2, NPPB, FAM24B, ZNF774, RIF1, ORC4, MBD5, ASGR1, ABT1, TMEM184A, IQCN, DHRS2, ZNF292, PRR3, MLLT10, GNL1, PKP4, MRPL17, EEF2K, SLBP,
STMN3, MED31, EIF3CL, EIF3C, C17orf100, TMEM230, SEC14L4, NAGK, SRARP, LKAAEAR1, FAM133B, NUBP1, BAIAP2, NR1D1, GLDC, TSLIG3B, DARS1, CHD1, USPL1, SULT1A4, SULT1A3, STOML1, SMIM26, SLC38A1, PML,
HMGB1, ATP5MC3, LHFPL5, KRIT1, ANKIB1, LPCAT4, HDAC4, POLE4, CCNC, NFIX, EBPL, SRP19, HPR, EXOC2, TTI1, RPRD1B, RANBP2, PPARGC1A, HMGN1, GPT2, ESYT3, MLXIP, HBS1L, E2F6, SERINC1,
PKIB, CNPY3, TMEM181, RPS6, NME1-NME2, NME1, ANKRD36B, SRPK1, NRSN1, UBOX5, NECAP2, GINM1, FASTKD5, WDR11, OGDHL, CCNL1, ZNF786, RNFT1, C4orf36, TSEN54, SH3D19, NUDT3, HAUS4, CASKIN2, WTAP,
BCL7B, PDE4C, SNRPB2, PPP1R11, LRRC10B, CAP2, GRM1, C10orf88, TEX22, HS3ST2, SLC35H1, IKBIP, HES6, CDK5RAP3, APAF1, DPP4, TUBGCP3, SRSF2, MFSD11, CRKL, CHD8, ATF2, GCFC2, EMC9, CREBL2,
ARL6, AKAP1, ZKSCAN8, NGDN, MARCHF4, LMCD1, IDH3B, IFT70B, PNO1, ARID5B, ALKBH3, OPRM1, E2F5, ABHD4, FBXO33, CWC25, STAT3, GTF3C6, ZNFX1, NFKBIA, HBQ1, E2F3, SHH, SAYSD1, RRP1B,
HSF2BP, COMMD1, TUT1, TOP3B, TOMM5, RPP40, RNF149, MTPAP, ITPRID2, CBS, SMARCE1, RTTN, NQO2, LOC112694756, IKZF3, GDAP1, ZSCAN12, HDAC2, H1-2, ZSCAN26, UQCC1, EEF1G, HOXB7, GOPC, DR1,
UTP11, RBM45, RBL1, PITPNM1, FAAP20, SLC20A1, RETSAT, PRRC2B, KDM8, HM13, GHRL, CPNE4, CDK5RAP1, ANKRD36C, ZBTB38, TOB2, PAFAH1B2, CYP4F3, TMEM18, HP, UCHL5, TAF7, RO60, RASA1, AP1G2,
TRDMT1, PIGO, LTV1, KANSL1, EAPP, DNAJA2, ALDOC, AGMAT, ZSWIM9, UBE2I, SCGN, PBLD, LIG1, HNRNPH3, SLC25A36, MSL2, LONP2, CTNNB1, ABCC11, AAR2, MYO7A, METTL9, MED1, GTF3C2, API5,
TMPRSS6, TARS1, SNRPB, NSUN5, EEF1AKMT4-ECE2, EEF1AKMT4, ALG3, SOCS7, PMVK, PHOSPHO2, NID1, MIPOL1, CFAP210, RSL1D1, RAD50, PMF1-BGLAP, PMF1, NHEJ1, LNPEP, LEO1, ADAM17, TRMT61B, TOM1L1, PGBD5, HDDC3,
FRS2, ANKAR, UCP2, SLPI, RNF31, PSME2, MRPL48, ATAD1, RMDN2, POLR3B, MBNL2, DRC7, TRMT11, KIFC3, IMMP2L, EEF1AKMT1, WBP2, PSMD9, HUS1, FNTA, SNX11, P4HA1, KCTD13, ITPRIPL2, CYRIB,
ADAP1, ACOT7, THBS4, MTX3, CHD3, WDR93, PEX11A, UBE2L3, NBR1, MRPL44, LRP6, H4C4, H1-4, GOLIM4, ANKRD36, ZNF839, TM4SF5, SPOPL, RBKS, MRPL58, ICE2, BABAM2, AP3B2, ZKSCAN2, SLC44A1,
SBDS, NRG1, NOP9, HMGN3, FAM227B, DTWD1, DHRS1, CHKA, CCDC92B, ALG9, AADAT, ZNF816-ZNF321P, ZNF816, PPP1R15B, PIGM, CRNKL1, CFAP61, CDC5L, BRI3, ARHGAP5, APOC2, ZNF391, TIGD1, RAB3GAP2, GMCL1,
FNIP1, EIF4E2, CRH, ACAT2, TSLIG1, TXNDC9, TBC1D32, SH3BP5L, RBBP4, PPP2CA, DDN, COA6, SRSF1, SGPP1, SETD6, RPL37, CKLF-CMTM1, CKLF, CASC3, BTF3, AFG3L2, ZNF778, ZNF654, TRPC4AP, TMX3,
RPS7, PHACTR4, ATOSA, CGGBP1, CCDC102B, TRAPPC3, SDHAF3, MAD2L1BP, DENND2B, TMEM186, SLX1B, SLX1A, RPL5, PTP4A2, PMM2, NUDT7, GCKR, DNAJC19, CYB561D1, BOLA2B, BOLA2-SMG1P6, BOLA2, TNFSF4, NUP62, JRKL,
IL4I1, CTSL, CCDC82, ATF5, ANGEL2, ZKSCAN3, VWC2L, VPS29, TXNRD2, RAD9B, PROC, PREPL, MRPS35, CCDC125, CAMKMT, WDR89, VTA1, USP53, STRN3, SRRM2, PPP4R3B, NMBR, NEDD8-MDP1, NEDD8, MRPL21,
IGHMBP2, GMPR2, AP4S1, ACAD9, PNN, PDE1A, ZNG1A, CALM2, BUD13, ATP6V0A1, ANAPC10, ABCE1, ZNF627, ZNF219, UQCC2, SMG1, MCCC1, EDEM2, CTR9, CITED2, VTN, UBXN1, TOMM6, TFAM, TENT2,
SHOC2, DCAF12, BBIP1, ASNSD1, ASDURF, SMG5, PSMC3IP, NME6, NCAPG, MDP1, GTPBP10, C2CD5, UBFD1, TRMT1L, TIMM21, SWT1, SERTAD1, LDAH, GTF2H2C, GTF2H2, FBXO15, EARS2, COPS7A, ANKRD18A, TTC27,
TTC23L, SMAP1, REV3L, NAMPT, GMDS, EBAG9, DRG2, CLNS1A, CCNYL1, AGT, UTP14C, SCRN2, RHEX, PARL, OAZ3, MRPS31, MRPL9, MAP3K3, KNOP1, GDPGP1, CIB1, CHST7, CCDC83, ZNF343, TPR,
SLC25A20, ODR4, MPI, FAM151B, ETNPPL, ZNF25, TRMO, TMEM168, THAP7, RPGRIP1L, PRKDC, NANP, MCM4, FTO, ZNF780B, SLC35E2A, SCAPER, RAB17, PSMD7, PPP1CB, NUP107, COG7, TMEM237, RILPL1, OSBPL8,
NUP93, MARK2, EPS8, ARIH1, AGBL3, ZNF438, ZC3H7A, PIGF, PET117, NDUFS4, KAT14, INTS2, DDX19B, CRIPT, CCDC150, BATF2, ANXA4, AARS1, AAK1, TAX1BP1, SLC31A1, RBM6, PRPF3, FKBP15, CX3CL1,
CLN5, CISD1, ZNF23, CDC50A, THOC5, STK4, SLC35A5, PSMC4, PIF1, MT1X, LSM5, KDSR, FRMD3, FAM162A, FAHD2A, COIL, MIX23, ATG3, ZNF775, USP47, TRIM15, NOL7, FN1, DDX5, CRELD1,
RIMOC1, BBS7, AP1G1, AARS2, XPNPEP3, TDRD3, ST13, SLC39A10, SACM1L, RNF43, PLS1, RBM26, POLR2C, NEK1, MST1, MDN1, DAB2, CCDC126, ASAH2B, ARMC9, APMAP, ZNF26, TEFM, SH3BGRL2, RPS15A,
RBL2, PCYT2, MTX2, DBR1, CHMP3, ACBD6, ZC3H15, TSC1, SLC25A26, PDE12, MKS1, KIF27, GTF3C5, GFI1B, GDF5, EXOSC3, ESCO1, CEP250, TTC32, SLC11A2, PSMF1, PRKAR1A, PACSIN3, NUFIP2, MTMR2,
MRPL3, MBNL1, GPN1, FGFBP3, EXOSC6, CCDC121, ZNF410, ZNF2, SIRT5, PIP4P2, NEDD1, KIFC1, FAM177A1, ATAD2, SDAD1, RPS28, PSMB5, NDUFA7, MRTFB, C16orf95, ATP5IF1, PRCC, GPSM3, EIF3B, ARL6IP1,
ARL13B, ZNF546, ZNF501, TNPO1, ST3GAL6, SRSF3, RB1CC1, PEX12, MRE11, AVPI1, ANKRD49, ZNF420, ZNF304, UBR4, SUPT7L, SNX5, SLC4A1AP, PPP2R5A, MIA3, MGME1, HINFP, GTF2A1, CCDC71, ZNF680, UFL1,
SLC35B2, RPF2, NMNAT1, METTL3, LZIC, FUCA2, FDXACB1, CPQ, CFAP68, ZNF708, ZNF484, ZNF473, VRK3, OXA1L, MRPS22, INVS, ERP44, CCDC6, STPG2, RRN3, RPP21, PRORP, PPP2R3C, PANK2, NDUFV2
